Organism: Homo sapiens
Source: ChEA3 tissue library, adipose
Content: genes co-expressed with the factor in samples of this tissue

Co-expressed genes (300):
ARL14, BTBD17, AGR2, RETN, PGC, ARTN, PHGR1, LIPF, TFF2, PGA3, GKN2, TFF1, ASIP, GKN1, ATP4B, PGA4, CBLIF, KCNG3, PSCA, PHOX2A, ASCL5, SUMO2P6, CTD-2353N24.1, RP11-345J4.3, SPACA1,
IFNA5, TMPRSS11A, CBX3P1, RP11-560B16.5, RPL7P39, NPM1P32, DKC1, FCF1P3, RP11-646I19.1, IPMKP1, RP1-203P18.1, CA15P1, RP11-59H7.1, C19orf48P, MT1F, AC011406.2, CTC-311G1.1, KRT20, CACYBPP1, RP11-422P24.9, RP11-584P21.4, MARK3P1, CCDC74BP1, CAGE1, CTC-571O20.1,
RP11-885L14.1, RP11-172F4.2, BANF1P3, RP11-347C12.3, PTPN2P1, POM121L14P, RP11-346C16.2, RP11-270F18.2, FTLP1, HSF5, RPS7P5, RP4-566D2.1, GSTA9P, AC079922.2, PRELID3BP4, MTND4LP30, RPL17P33, CTD-2110K23.1, AC007229.3, PGA5, RP11-20I23.3, RP11-514O12.4, RP11-263K19.8, RP11-17E4.1, RPEP3,
RP11-47G11.2, ZG16, HSFY1, RPL7P52, OXGR1, RP11-468E2.6, RP11-504P24.5, ELOA3BP, RP11-209A2.1, RP11-476C8.2, RP11-803B1.2, YRDCP1, NPM1P34, RP11-874G11.1, FSD2, RPS24P8, OSTCP8, HNRNPA1P73, RP11-249L21.4, RP11-270C12.3, RPL15P20, NBPF17P, RBM43P1, RP11-473O4.1, PGAM1P11,
RBM22P4, PGBP, AC138645.2, MT1G, AC008280.3, MS4A5, KRT36, FA2H, NGFR, UBE2V1P2, RP11-624D20.1, TEX11, RP11-20O24.1, RP13-128O4.3, GNL3LP1, SAPCD2P3, RP11-182I10.1, MT1JP, GLYATL1P1, CTD-2522E6.4, RANBP1, RP4-687K1.2, HSPD1P16, DUTP1, GRK7,
RP11-302B13.5, OTC, TMEM45B, RPL21, PPP1R27, TMEM74, CSKMT, TFF3, GAPDHP76, RP11-10L12.2, NANOGNB, PGAM1P5, H3C9P, LCN1P1, RP11-460G11.2, RPS2P4, RP11-11M20.2, SETP4, RP11-292B8.2, NUDT10, RP11-390P2.2, TMPRSS11D, RP11-687F6.4, RP11-564A8.4, KHDC1,
PMS2P11, RP11-296P7.4, AC068044.1, RP4-633I8.3, RP11-378J18.6, COX6CP1, EIF4A2P4, RP11-618P17.4, ODAM, DDX55P1, RPL7P36, ATP4A, RP11-225N10.3, RP11-80I15.1, TMPRSS15, EIF2S2P5, RP11-449H3.1, MTND1P11, SMURF2, RP11-384B12.3, CTSE, PSG10P, B4GALNT3, ADAM21P1, RPL23A,
KLHL2P1, ARHGAP42P5, XXBAC-BPG32J3.22, AC073551.1, RASSF7, PDILT, RP11-315D13.1, FAM3B, LRRC18, PTPRH, CTD-2550O8.5, CTC-325H20.7, RP11-468O2.1, ENTREP2, FRAS1, MRPL37P1, RP11-766H1.1, ZNF322P1, RBMX, TRO, CAPN8, RAD17P2, MT1H, PGPEP1L, HS3ST4,
IL20, TCEAL6, NLRP8, IHH, GAPDHP68, GDI2P2, AMN, RP11-834C11.12, NOP53, RPL15P18, CDK18, MKRN2OS, SBK3, KRT8, GNAQP1, RP11-570G20.1, EFCAB8, RPRM, RP11-295B17.6, RP11-36C20.1, ZNF355P, HOATZ, RP11-357G3.1, METTL21AP1, HNF1A,
CYP2W1, KLK11, SEC13P1, RAD21L1, SACK1E, SLC44A4, CFC1, NPM1P14, SACK1H, DUXA, HNRNPA1P15, MTND5P14, ADCY3, RPL23AP23, CHGA, TIMD4, MAPK15, ELAVL4, KCNH5, CTD-2192J16.20, SERTM1, IFITM9P, RPL3, BNIP3P40, NEURL3,
CGN, ERLN, NIP7P3, KNDC1, MT1M, AC124914.3, APOC4, SLC7A8, RWDD4P1, GCNT7, B3GNT3, OR51F2, CFC1B, AC243734.1, TM4SF19-DYNLT2B, ZSCAN4, DPP9, NPM1P33, MYRF, GRB7, BLTP3A, CSNK1A1P1, GADD45B, BMP8B, POM121B,
CDCA4P4, RP13-198D9.4, SLC36A3, TMEM107, DMBT1L1, MT1E, SLCO5A1, EDN3, SCGB2A1, MUC5AC, SMIM24, RP11-719K4.3, AL034550.1, EPS8L1, CYP11B1, QRSL1P3, SAMD11P1, SLC28A3, PRR15L, CH17-8C20.5, GPRIN2, NR0B2, WT1, AC006033.22, FXYD3

Transcription factor: NKX2-3 (NK2 homeobox 3)
